# receptor-mediated virion attachment to host cell (GO:0046813)

Organism: Mus musculus
Source: miEAA, GO Annotations indirect mature

microRNAs (1):
mmu-miR-124-3p
